Factor: ZC3H8 (zinc finger CCCH-type containing 8)
Species: Homo sapiens
Database: ChIP-Atlas target genes
Method: ChIP-seq peaks within 1 kb of the transcription start site, averaged over public experiments; at most 1,000 genes are listed

Genes ranked by mean peak score (1000):
WDR74, POLDIP3, SIRT4, C12orf57, TTI2, DNAJB4, ADARB1, MTRNR2L2, MTRNR2L8, NPAS4, TMEM259, SAV1, IQSEC3, CCDC80, PRAME, TRUB2, COQ4, POLR2J3, NUF2, NDUFS7, DHX8, PARP2, NME1-NME2, NME1, GBA1,
WASHC2C, VTA1, NMBR, POU2F3, NUP214, SSBP1, NUP155, LZTR1, FABP6, UFD1, CDC45, AURKAIP1, TRIP4, TRMT2A, RANBP1, ZCCHC24, PAXBP1, SF3A3, NDUFS3, KBTBD4, DCAF10, CCNI, H4C3, TOP3B, PAFAH2,
SUPT7L, SLC4A1AP, MTIF2, POLR3E, CSTF2T, MRPL40, HIRA, GP1BB, CCDC174, VCF2, PLK3, XKR7, STX16, RPL27, PPIL2, RBBP5, DMAP1, C1orf174, ZNF335, EIF2D, CXXC1, SPATC1L, RBKS, BABAM2, BRD7,
DDX39B, RPS7, H4C11, CDK5RAP1, SPACA6, AP1G1, MRPL27, EME1, UTP3, ZNF408, ARHGAP1, STAT6, TNPO3, TPR, ODR4, TEFM, CCDC59, ZNF484, MRPL44, PIH1D2, NKAPD1, RPL37, CCAR2, MED23, SRFBP1,
CCDC124, NRSN2, GPR137, SMG8, SELENOH, RBM28, HEXIM1, ZMPSTE24, CASC3, SNRPB, MTERF1, STX18, ITGB3BP, EFCAB7, HTR5A, UBE3B, NOP16, HIGD2A, IPO4, TMEM242, PEAK1, HMG20A, FAM227B, DTWD1, SEC22B,
CWC25, H4C12, NOL8, CENPP, RBM45, ECE1, ZSCAN22, H4C15, H4C14, INTS12, GSTCD, POLG, NR1H3, FAM53C, CDC25C, ACP2, GTF2H2C_2, DSTYK, GTF2H2C, ARHGAP4, CRKL, ARFGEF2, NOL7, ZNF165, ATP5MC2,
SMG7, FANCD2, GTF3C3, AP3S2, NDUFAF1, METTL3, P2RX6, WASF2, CLPTM1, TRAPPC9, ANKRD13C, SP2, NECAP2, MARCHF2, DPY19L4, FITM2, MST1, IFNAR1, TIMM17A, SF3B6, METTL1, FAM228B, EEF1AKMT3, CHMP7, ABCC6,
TMEM248, DDX18, TNFSF9, AAR2, SLC35E2A, LEMD2, GTF2H2, AARS2, KLHL20, AJUBA, DNAJB12, TBL3, PREPL, JOSD2, CAMKMT, SEC62, RPS26, TBX1, SLC25A51, SCAND1, DCP1A, ZBTB45, FRA10AC1, FAM133B, CCDC97,
SMN2, SMN1, TFPT, PRPF31, RBM23, BNIP1, BMS1, NAGK, ERAP1, MTBP, MRPL13, ZYG11B, REXO4, TMEM101, SLC24A1, INTS14, CFAP20, CALM2, VPS52, RPS18, PRMT5, GTF2H4, RPS8, PMVK, SLMAP,
ING4, VPS33A, RPL5, VPS13B, MVK, C19orf53, MRPS18C, HELQ, HINT3, CFAP418, ALKBH3, PIK3R3, FZD1, NDUFAB1, UBE2Q1, RINT1, GAL3ST4, PHF19, RPL26L1, DHDDS, CPPED1, DRG2, SMAP2, TRAF6, RAG1,
ACTR3, OPA1, HNRNPH1, ATXN7L2, GSTA4, HECTD1, IFT38, SRSF7, MRPL48, MRPL53, NBPF1, COX16, MRPL45, ADPRS, EIF1AD, BANF1, AGK, RPL23, PGBD2, SREK1IP1, CWC27, EDC4, SDHAF3, RBM8A, LARS2,
OBSL1, IRF9, INHA, RAB5IF, UQCRQ, PCBP2, KCTD9, GDF9, CDCA2, MRPL39, GTF2B, HMGB1, RALGAPA1, PEX3, ADAT2, SLC44A1, MRPS15, GINS3, THAP7, MRPL16, USP30, TSFM, TAMM41, SLX4IP, PLEKHM3,
SCFD1, MRPS23, PMPCB, ZNF212, SECISBP2L, RWDD1, TMEM179B, DUS3L, MITD1, TRIAP1, KAT7, COMMD1, ZC3HC1, ASB6, MOB3A, IZUMO4, ZNF350, CHEK1, BTN2A2, MRPL1, TTC1, NSUN4, ZNF391, MRPL38, KIF15,
KIAA1143, C9orf72, KAT5, GTPBP10, RPL10A, NDUFA12, RABGGTA, CZIB, RBSN, ARL5A, ABCF1, SLC7A11, KNL1, GORASP2, SCYL3, MDM4, ATP5MC3, KDM3A, SLC33A1, RPL38, RMND1, LOC389831, DCPH1, TPRKB, SLC25A53,
RAB37, PUS10, PEX13, WWOX, DDX1, STOML2, FDXACB1, CFAP68, COG7, TRMO, YJU2, NSA2, GFM2, NRL, DCAF11, DYNLT2B, STAM2, SNRPC, CDC5L, ZNF280A, TMA16, TMEM18, PAXX, LSM2, ZKSCAN4,
TMEM41A, NUFIP2, TSSC4, RTL10, GNB1L, BCAS2, ATAD3A, RPS19, MFAP3, FAM114A2, COMMD2, TP53I3, RANBP2, EAPP, UBE2I, GTF2H3, EIF2B1, TSC1, HSP90AB1, GFI1B, TACO1, DDX41, COQ3, GPN3, FAM216A,
HUS1, ZNF529, PARL, ZSCAN25, RSPH3, MARCHF7, RPLP0, ATAD2, TCAIM, ALG10, SEC24C, RLF, SPRING1, RNFT2, KDM5C, UBE2L3, THOC3, LAMTOR5, NUP153, NDUFA2, IK, SRP54, CYCS, RPS20, PPIH,
NDUFB2, IFTAP, WDR83OS, WDR83, BRAP, ACAD10, H4C8, SLC39A3, GALK2, GNB2, EMC4, TOR1AIP1, CEP85L, PLS1, MAPK7, B9D1, ZNHIT6, STXBP3, NOB1, SYS1, RPTOR, NEURL2, NDUFS4, CTSA, HARS2,
HARS1, CCDC83, BAG6, NOTCH2NLC, CYP51A1, WDR43, MYNN, GINS1, DCLRE1B, AP4B1, ANXA2, POLR3D, NCOA5, MRPL24, ETV4, RRN3, HEMK2, TOMM40, SKIC2, NELFE, INKA2, EFTUD2, DDX20, DNAAF19, TM9SF4,
KLHL12, GOSR2, C17orf75, METTL9, FAM220A, CREM, KIF27, BPHL, USPL1, USP15, NDUFAF5, ESF1, IFT56, SIRT5, TSLIG3B, RFXANK, BORCS8, PAK1IP1, OR4F17, KRR1, C6orf52, ZNF561, SNX17, PPP4R3B, EIF2B4,
DNAJC25-GNG10, DNAJC25, CATSPERG, MED15, TSEN15, PTMS, PPIG, DYNLT4, SNRPE, MRPS31, CYREN, BTBD19, NUP107, NMNAT1, LZIC, EIF3E, SFSWAP, HOMER1, EIF3C, CCT4, STARD10, SDF2L1, CPLX2, CENPW, CCNL1,
ZNF292, PRPF6, PPP1R11, GTPBP3, USP36, HASPIN, SUPV3L1, DYNC2I2, CHGB, UBB, SNRPB2, NUBP1, MED18, INO80C, FUS, FLAD1, CYP3A5, JMJD1C, DNAJC11, MED4, UCKL1, TAF12, PRMT3, PPP6R1, METAP1,
CYB561D1, PSMD3, PSMB5, UFC1, PARK7, MOB4, KMT2D, EXOSC6, SAAL1, NDUFA10, WDR55, TCFL5, MDP1, DTX4, ATR, NSFL1C, GORAB, ZKSCAN3, SRCAP, SPNS1, SCAF11, RPS3A, RPS3, LOC730183, RNPEP,
OXSR1, COPS7B, ATG16L1, ADGRG1, TAF1B, LDAH, CCDC88A, LRRC59, INO80B, EIF3G, CIMIP5, ALG1, ZNF649, RAC1, PDAP1, KIFC1, HEATR5A, E2F6, DTD2, BUD31, RAD54L2, MCOLN1, RIMOC1, ANKRD13A, STX4,
DDX46, RFX2, PRRG2, NOSIP, COL6A1, TXNDC9, MRPL21, IGHMBP2, EIF5B, ZNF3, TRDMT1, TOR1A, FASTKD4, RPL6, HIBCH, ADAR, ZNF425, ZNF398, EIF3F, AQR, ZNF501, YTHDF2, WASHC5, RPSA, PPP5D1P,
NSMCE2, HPCA, DHX40, CALM3, ANP32E, VARS1, PRR14, PPARD, DPP8, RTTN, NICN1, CMIP, ALDOA, VCPKMT, TCAF2, GOLGA3, CLTCL1, ANKRD36C, TRIM46, KRTCAP2, ENTPD6, ARL6IP1, MEMO1, KCTD5, TMEM230,
RNPS1, CELSR3, SSNA1, FAM168A, ANAPC2, TMEM87A, GANC, CACYBP, PPIL4, KANSL3, DGCR8, C10orf88, MTOR, LANCL2, COPS2, AP2B1, PSMF1, SUGCT, PDRG1, MPLKIP, LTN1, GDAP1, COPS4, WDR36, UCHL5,
RO60, POLE4, NAA20, EXD2, ARHGAP5, IPO13, WFDC3, SLC27A4, RPL29, DNTTIP1, ANXA11, ANKRD36, RBM42, C15orf40, SLC35B1, NAT10, GABPB2, NDC80, MRPS16, METTL4, SCN9A, PDE4C, NUDCD3, TSN, WHR1,
SLC35A3, DXO, COPS8, MYH7B, GSS, TMEM222, SZRD1, SEC11A, PUM3, NOL11, MRPS33, SLC60A2, MAP4, SNRNP200, FRG1, CIAO3, RPS14, GARIN5A, EMC10, AGMAT, OXA1L, CDIPT, AHCY, RRP15, GET1,
UQCC4, PITHD1, ZNF574, RRM1, RBM34, ATP1B3, SOS1, ZC3H6, THUMPD3, STAT3, SLC30A6, SLX9, DBI, CTR9, C2orf76, HNRNPL, CDC73, LEO1, ITFG2, IQCH, ANKAR, AAGAB, TUT1, NXT2, RPS13,
SLC25A23, SCNM1, RIOK1, PET117, LYSMD1, KAT14, CAGE1, SURF6, REXO5, RARS1, ERI2, PSMC3, MNAT1, EIF4A2, API5, TAF5, SNRNP35, MTRNR2L10, C21orf58, TSPAN10, SNAP47, SH2B1, PCBD2, NPLOC4, JMJD4,
TM9SF1, WARS2, UBFD1, TVP23B, METTL8, EARS2, DCAF17, ABT1, ZNF778, MTFR2, DEF6, CTNNB1, CCNG2, ALKBH7, ZKSCAN2, MTF2, GMCL1, FNTB, FBXO4, CCDC107, RRP9, PTPN4, PARP3, NUS1, MAP3K7,
KIAA2013, GTF2H5, ERLEC1, ASB3, SPAG16, RPL9, RGL2, LIAS, DHRS4, ADPRHL1, TRMT61B, SLC39A13, SEM1, VCPIP1, RETSAT, RAB18, NR1H2, EIF4A3, EFCAB13, C8orf44-SGK3, MDN1, CMTR2, VWA7, SLC35E2B, SDR39U1,
RPS15A, PKIG, DYNC2I1, TMEM216, TINF2, TATDN3, PSME3, NSL1, MTMR4, DDX19A, COQ7, CFAP69, SF3B5, NUDT5, CDC123, TIGD1, SLC35F5, ITPRIP, FZD5, EIF4E2, UBN2, TSPAN31, MRM3, GLOD4, UGP2,
DUS2, DDX28, AP5S1, ZCWPW1, WDR70, TPGS1, MEPCE, IPO9, CRBN, ASXL1, TTC33, TSPOAP1, BRF2, STK40, MKNK1, MIA3, LUC7L2, SP8, RAB5B, PPIL1, NMI, EDEM2, AMZ2, ZNF300, DYNLT2,
SLC25A1, SAYSD1, FZD9, FAM149B1, ERMARD, ECD, ZNF791, ZNF613, ZNF490, TMCC2, OSCAR, NDUFA3, MED16, EIF3CL, UROD, RIMBP3, VPS25, TRIM44, RUVBL1, PRPF18, NUCKS1, LSG1, DSN1, CYRIB, CUL7,
SNF8, SMIM8, RHOT2, PTCD1, MRPL20, HAAO, DHPS, CPSF4, CENPE, YAE1, WTAP, TMEM98, SOD2, RFX1, OXNAD1, GFM1, DPH3, ZNF2, MAGOHB, LINGO1, FMC1-LUC7L2, FMC1, ZSCAN30, ZCCHC4, RABEP2,
NUP54, NDUFB3, HYCC2, DNAJC19, DHRS4L2, ARL2, TTC4, TIGD6, POLR3A, HMGXB3, HMGN4, CBLL1, VPS29, SNX8, SMIM12, RAD9B, MKRN3, STEAP2, FANCL, CNTRL, C5, ADK, XAB2, SPG11, SELENOW,
PRKCSH, PBLD, LATS1, HNRNPH3, EXOC2, ODAD3, RRP1, EXOSC3, EFHD1, DNAJC24, DCDC1, CEP164, THAP6, RDH14, PDCD6IP, MIA2, HAUS4, ELL2, TYW2, MYO9B, HAUS8, WDR11, UBOX5, TTC14, SEC13,
RPL35A, RAB11B, PRKACA, MBTPS2, DRC9, FASTKD5, FAM222B, EIF2S1, CARD8, ATP6V1D, AIFM1, PPT2, NHLRC1, GNE, DPP9, CCDC43, B3GALNT2, ZNF687, TXNL4B, PSMA6, POLR3F, PCK2, OTUD6B, DZANK1, DHX38
